SARS-CoV-1 Activates Modulates Innate Immune Responses
Homo sapiens, Enrichr library Reactome Pathways 2024

Set type: genes taking part in a curated pathway
Resource: https://reactome.org/download-data

Genes (54):
9B, 3A, REP, S, TRAF3, E, IRAK2, IFIH1, UBC, IKBKE, PCBP2, NLRP3, CASP1, UBA52, TRAF6, BST2, PPIG, NFKBIA, M, PYCARD, 6, RPS27A, IRF3, UBB, KPNA2,
NMI, NPIPB3, PPIH, SFTPD, TLR7, RUNX1, TRIM25, RCAN3, TOMM70, RIPK3, PPIA, 3B, FKBP1A, TKFC, STING1, GDI1, NFKB1, KPNB1, SYNE1, N, 7A, MAVS, RIGI, SARS CORONAVIRUS, PPIB,
RELA, ITCH, SIKE1, TBK1
